unc-62 (Homeobox protein unc-62) (part 3 of 3)
Caenorhabditis elegans, TF2DNA, genes with a predicted binding site upstream

Predicted targets, continued:
slc-25A51, slc-30A5, slc-36.4, slc-36.5, slc-5A12, slc-9B.1, slcr-46.3, sld-2, sli-1, slo-1, slo-2, sma-3, sma-5, smc-4, smcl-1, smcr-8, smf-2, smf-3, smg-3, smg-5, smg-9, smgl-1, smgl-2, smi-1, smp-1,
smp-2, smrn-1, sms-1, sms-2, sms-3, smz-1, smz-2, sna-1, snai-1, snap-1, snb-5, snb-7, snet-1, snf-1, snf-11, snf-12, snf-3, snf-5, snf-8, snfc-5, snpc-3.1, snpc-3.2, snpc-3.3, snr-1, snr-3,
snr-4, snr-7, snrp-27, snrp-40.2, snt-5, snt-7, snu-13, snu-66, snx-13, snx-14, snx-27, soap-1, sod-2, sodh-2, soem-1, sol-1, sol-2, sop-2, sor-3, sorb-1, sos-1, sox-4, spat-1, spch-2, spcs-3,
spd-3, spe-10, spe-17, spe-21, spe-36, spe-39, spe-4, spe-40, spe-41, spe-43, spe-46, spe-49, spe-5, spe-51, spe-55, spe-9, spex-1, spex-3, sph-1, sphr-1, spig-1, spig-10, spig-11, spig-12, spig-13,
spig-14, spig-15, spig-4, spig-6, spin-1, spin-3, spl-3, spo-11, spp-12, spp-13, spp-15, spp-17, spp-2, spp-20, spp-23, spp-24, spp-30, spp-5, spp-6, spp-7, spp-9, spr-1, spr-5, sprr-2, spt-16,
spt-4, sqd-1, sql-1, sqr-1, sqst-4, sqv-4, sqv-5, sra-17, sra-18, sra-2, sra-21, sra-22, sra-23, sra-28, sra-3, sra-30, sra-31, sra-34, sra-36, sra-4, sra-6, sra-7, srab-10, srab-11, srab-17,
srab-2, srab-22, srab-24, srab-26, srab-4, srb-1, srb-11, srb-12, srb-13, srb-17, srb-18, srb-19, srb-2, srbc-1, srbc-12, srbc-13, srbc-14, srbc-16, srbc-17, srbc-18, srbc-2, srbc-20, srbc-22, srbc-23, srbc-24,
srbc-26, srbc-3, srbc-30, srbc-31, srbc-33, srbc-34, srbc-36, srbc-37, srbc-38, srbc-41, srbc-43, srbc-44, srbc-48, srbc-50, srbc-54, srbc-57, srbc-59, srbc-60, srbc-62, srbc-63, srbc-65, srbc-66, srbc-67, srbc-68, srbc-7,
srbc-70, srbc-76, srbc-81, srbc-83, srbc-9, src-1, src-2, srd-1, srd-12, srd-13, srd-15, srd-16, srd-17, srd-2, srd-23, srd-25, srd-29, srd-3, srd-31, srd-33, srd-34, srd-36, srd-4, srd-41, srd-42,
srd-43, srd-46, srd-49, srd-5, srd-51, srd-53, srd-55, srd-56, srd-58, srd-63, srd-66, srd-67, srd-68, srd-70, srd-71, srd-72, srdf-2.1, sre-14, sre-15, sre-2, sre-20, sre-24, sre-28, sre-29, sre-3,
sre-31, sre-33, sre-34, sre-35, sre-40, sre-42, sre-43, sre-47, sre-48, sre-56, sre-6, sre-7, srf-2, srf-3, srg-13, srg-14, srg-16, srg-17, srg-19, srg-20, srg-22, srg-25, srg-26, srg-3, srg-30,
srg-31, srg-33, srg-34, srg-36, srg-37, srg-38, srg-39, srg-41, srg-42, srg-44, srg-46, srg-50, srg-51, srg-53, srg-54, srg-56, srg-58, srg-59, srg-60, srg-62, srg-65, srg-68, srg-7, srg-9, srh-10,
srh-104, srh-105, srh-11, srh-111, srh-115, srh-119, srh-122, srh-123, srh-125, srh-127, srh-128, srh-130, srh-131, srh-132, srh-133, srh-134, srh-136, srh-137, srh-138, srh-139, srh-140, srh-141, srh-142, srh-145, srh-147,
srh-149, srh-154, srh-159, srh-166, srh-174, srh-18, srh-180, srh-183, srh-184, srh-186, srh-193, srh-194, srh-195, srh-2, srh-20, srh-200, srh-206, srh-207, srh-208, srh-21, srh-211, srh-215, srh-216, srh-217, srh-22,
srh-220, srh-222, srh-228, srh-229, srh-231, srh-235, srh-236, srh-237, srh-239, srh-24, srh-240, srh-241, srh-244, srh-245, srh-246, srh-247, srh-248, srh-257, srh-261, srh-268, srh-27, srh-270, srh-274, srh-275, srh-277,
srh-283, srh-284, srh-288, srh-291, srh-293, srh-297, srh-298, srh-299, srh-30, srh-300, srh-303, srh-305, srh-31, srh-32, srh-33, srh-34, srh-35, srh-36, srh-37, srh-39, srh-4, srh-47, srh-48, srh-52, srh-55,
srh-57, srh-67, srh-68, srh-69, srh-73, srh-75, srh-76, srh-78, srh-83, srh-87, srh-92, srh-95, srh-97, sri-1, sri-10, sri-11, sri-18, sri-19, sri-2, sri-21, sri-26, sri-27, sri-29, sri-31, sri-32,
sri-33, sri-34, sri-36, sri-38, sri-39, sri-4, sri-40, sri-42, sri-45, sri-46, sri-48, sri-53, sri-60, sri-66, sri-67, sri-70, sri-71, sri-73, sri-9, srj-1, srj-10, srj-15, srj-16, srj-18, srj-20,
srj-24, srj-25, srj-32, srj-33, srj-37, srj-38, srj-45, srj-54, srj-55, srj-57, srj-6, srj-7, srj-9, srlf-12, srlf-13, srlf-14, srlf-15, srlf-16, srlf-17, srlf-2, srlf-24, srlf-28, srlf-3, srlf-30, srlf-32,
srlf-33, srlf-36, srlf-4, srlf-5, srlf-7, srm-3, srn-1, sro-1, srp-1, srp-3, srp-5, srr-10, srr-3, srr-6, srr-8, srr-9, srsx-1, srsx-10, srsx-12, srsx-15, srsx-16, srsx-17, srsx-18, srsx-2, srsx-21,
srsx-27, srsx-28, srsx-31, srsx-32, srsx-35, srsx-36, srsx-37, srsx-40, srsx-5, srsx-6, srsx-7, srsx-9, srt-12, srt-13, srt-18, srt-19, srt-22, srt-25, srt-26, srt-28, srt-3, srt-30, srt-31, srt-32, srt-33,
srt-40, srt-41, srt-42, srt-43, srt-49, srt-54, srt-59, srt-6, srt-61, srt-62, srt-63, srt-65, srt-67, srt-7, srt-71, srt-73, srt-74, srt-8, sru-11, sru-12, sru-16, sru-19, sru-2, sru-21, sru-23,
sru-25, sru-26, sru-27, sru-28, sru-29, sru-31, sru-35, sru-36, sru-4, sru-45, sru-48, sru-6, sru-9, srv-1, srv-11, srv-12, srv-15, srv-16, srv-17, srv-19, srv-2, srv-21, srv-22, srv-24, srv-25,
srv-28, srv-31, srv-34, srv-6, srv-7, srv-8, srw-1, srw-10, srw-102, srw-107, srw-109, srw-11, srw-111, srw-112, srw-113, srw-117, srw-119, srw-12, srw-120, srw-122, srw-123, srw-13, srw-130, srw-132, srw-133,
srw-134, srw-136, srw-137, srw-138, srw-139, srw-14, srw-140, srw-141, srw-142, srw-143, srw-145, srw-15, srw-17, srw-19, srw-23, srw-26, srw-3, srw-32, srw-33, srw-35, srw-38, srw-42, srw-48, srw-51, srw-57,
srw-59, srw-6, srw-60, srw-61, srw-63, srw-65, srw-67, srw-69, srw-71, srw-75, srw-76, srw-77, srw-8, srw-86, srw-87, srw-89, srw-9, srw-94, srw-95, srw-97, srw-98, srx-102, srx-105, srx-110, srx-111,
srx-112, srx-114, srx-115, srx-116, srx-117, srx-121, srx-122, srx-125, srx-16, srx-18, srx-21, srx-24, srx-26, srx-29, srx-3, srx-33, srx-34, srx-35, srx-38, srx-39, srx-4, srx-41, srx-48, srx-5, srx-50,
srx-51, srx-55, srx-58, srx-62, srx-64, srx-66, srx-73, srx-77, srx-78, srx-8, srx-88, srx-97, srx-98, srxa-10, srxa-11, srxa-14, srxa-15, srxa-16, srxa-18, srxa-2, srxa-7, srxa-8, srz-1, srz-101, srz-104,
srz-11, srz-18, srz-19, srz-20, srz-23, srz-25, srz-29, srz-31, srz-37, srz-38, srz-44, srz-47, srz-5, srz-58, srz-60, srz-63, srz-64, srz-66, srz-67, srz-70, srz-74, srz-91, srz-96, sshk-1, ssna-1,
ssp-19, ssp-35, ssq-1, ssq-2, ssr-2, sst-20, ssu-2, sta-1, stc-1, stdh-1, stg-1, stim-1, stn-1, sto-5, sto-6, str-1, str-10, str-101, str-102, str-108, str-109, str-111, str-115, str-118, str-12,
str-122, str-129, str-13, str-135, str-138, str-139, str-14, str-140, str-145, str-146, str-149, str-15, str-151, str-16, str-160, str-161, str-163, str-164, str-169, str-172, str-174, str-175, str-177, str-18, str-181,
str-187, str-188, str-19, str-193, str-199, str-2, str-20, str-205, str-207, str-209, str-214, str-217, str-220, str-221, str-222, str-224, str-225, str-227, str-23, str-231, str-233, str-236, str-240, str-243, str-244,
str-245, str-247, str-254, str-256, str-262, str-263, str-264, str-30, str-31, str-39, str-43, str-44, str-45, str-47, str-55, str-61, str-68, str-69, str-74, str-77, str-79, str-8, str-81, str-82, str-84,
str-85, str-86, str-88, str-93, str-94, str-96, str-97, strt-7, stt-3, suca-1, sucg-1, such-1, sucl-2, suco-1, sue-1, sul-2, sulp-2, sulp-3, sulp-4, sulp-6, sulp-7, sulp-8, sumv-2, sun-1, sup-1,
sup-12, sup-35, sup-37, sup-9, sur-2, sur-6, sur-7, suro-1, sut-2, sut-6, svct-1, svh-11, swah-1, swan-1, swd-2.1, swd-2.2, swm-1, swp-1, swsn-3, swsn-7, swt-2, swt-7, syd-9, sym-2, sym-3,
symk-1, syp-6, sys-1, syx-17, syx-18, syx-2, syx-3, syx-5, T01B4.3, T01C1.4, T01C3.3, T01C8.2, T01C8.3, T01D3.6, T01E8.1, T01G1.2, T01G1.4, T01G5.6, T01G5.8, T01G6.10, T01H3.2, T01H3.3, T02C1.1, T02D1.8, T02E1.2,
T02E1.8, T02E9.5, T02G5.4, T02G6.1, T02G6.11, T02G6.2, T02G6.3, T02G6.4, T02G6.5, T02G6.7, T02H6.10, T02H6.6, T02H6.7, T03D3.5, T03E6.8, T03E6.9, T03F1.11, T03F6.10, T03F6.6, T03F7.7, T03G11.10, T03G6.3, T04A11.1, T04A11.2, T04A11.4,
T04A11.5, T04A6.5, T04A8.13, T04B2.3, T04B2.7, T04B8.1, T04C12.1, T04C12.11, T04C12.7, T04D3.1, T04F3.1, T04F3.4, T04F3.5, T04F8.7, T04G9.4, T04G9.6, T04G9.7, T05A1.5, T05A12.3, T05A7.11, T05A7.7, T05A8.1, T05A8.2, T05B4.13, T05B4.4,
T05B9.2, T05C1.2, T05C1.5, T05C12.1, T05C12.15, T05C12.4, T05C12.9, T05C3.2, T05D4.2, T05E12.3, T05E12.6, T05E12.8, T05E7.1, T05E7.4, T05F1.2, T05F1.9, T05G5.1, T05H10.1, T05H10.4, T05H4.11, T05H4.15, T06A10.2, T06A4.1, T06D4.2, T06D8.10,
T06E6.10, T06F4.1, T06F4.3, T06G6.3, T06G6.4, T06G6.5, T06G6.8, T06H11.5, T07A9.12, T07A9.14, T07C12.10, T07C4.12, T07D3.2, T07D3.3, T07D3.6, T07D3.9, T07D4.2, T07D4.5, T07E3.2, T07E3.4, T07F12.1, T07F8.1, T07G12.2, T07G12.8, T07H3.10,
T07H3.7, T07H3.8, T07H6.4, T08A9.13, T08B1.1, T08B1.4, T08B2.11, T08B2.12, T08B2.15, T08B2.3, T08B2.4, T08B6.4, T08B6.9, T08D10.4, T08D10.5, T08D2.2, T08D2.4, T08D2.5, T08D2.6, T08D2.8, T08E11.1, T08E11.8, T08G11.2, T08G11.3, T08G2.2,
T08G5.1, T08G5.15, T08G5.3, T08G5.7, T08G5.9, T09B4.2, T09B4.5, T09B4.7, T09B9.1, T09D3.3, T09D3.8, T09D3.9, T09E11.10, T09E11.9, T09F3.2, T09F5.10, T09F5.2, T10B10.8, T10B10.9, T10B11.4, T10B11.5, T10B11.8, T10B5.10, T10B5.2, T10B5.4,
T10B5.7, T10C6.15, T10C6.6, T10C6.7, T10D4.14, T10D4.6, T10E9.2, T10E9.4, T10E9.5, T10F2.2, T10G3.1, T10G3.8, T10H10.2, T10H4.13, T11B7.1, T11F8.2, T11F8.4, T11F9.10, T11F9.14, T11F9.21, T11F9.22, T11F9.7, T11G6.2, T11G6.3, T11G6.5,
T11G6.7, T12A2.3, T12A7.10, T12A7.2, T12A7.6, T12B3.2, T12B5.14, T12F5.2, T12G3.2, T12G3.6, T13A10.1, T13C2.7, T13C5.10, T13C5.2, T13C5.6, T13C5.7, T13C5.9, T13F2.2, T13F3.6, T13F3.8, T13F3.9, T13G4.4, T13G4.5, T13H5.1, T14B4.3,
T14B4.8, T14B4.9, T14E8.2, T14F9.2, T14G10.8, T14G8.2, T15B7.14, T15D6.11, T15D6.8, T15D6.9, T15H9.4, T16A1.4, T16A9.3, T16A9.5, T16G1.18, T16G1.2, T16G1.4, T16G1.5, T16G1.6, T16G12.1, T16G12.8, T17A3.12, T17H7.7, T18D3.5, T19A5.3,
T19A6.4, T19B10.5, T19C3.3, T19C3.5, T19C4.1, T19C4.24, T19C4.5, T19C9.10, T19C9.8, T19D12.10, T19D12.4, T19D12.5, T19D12.6, T19D12.9, T19D2.3, T19D7.5, T19E7.6, T19H5.4, T19H5.7, T20B12.3, T20B12.5, T20B3.14, T20B6.2, T20D3.11, T20D4.10,
T20D4.12, T20D4.20, T20D4.4, T20D4.7, T20D4.9, T20F10.2, T20F10.5, T20F5.8, T20G5.8, T21B4.15, T21C12.4, T21C9.6, T21C9.9, T21E12.5, T21E3.2, T21E8.4, T21E8.5, T21E8.6, T21E8.7, T21G5.1, T21G5.2, T22B11.3, T22B2.2, T22B2.3, T22B2.5,
T22C1.6, T22C1.8, T22C1.9, T22C8.6, T22D1.17, T22D1.18, T22D1.5, T22D1.8, T22F3.10, T22F3.12, T22F3.2, T22F7.1, T22F7.3, T22F7.4, T22F7.5, T22G5.1, T23B12.5, T23B12.6, T23B3.1, T23B3.2, T23B3.6, T23B5.3, T23B7.2, T23C6.4, T23D5.8,
T23E1.1, T23E1.2, T23F1.3, T23F2.2, T23F2.4, T23F2.5, T23F4.2, T23F4.5, T23F6.3, T23G11.4, T23G11.7, T23G4.127, T23G5.2, T24A6.16, T24A6.2, T24A6.7, T24B8.3, T24B8.4, T24B8.7, T24C12.1, T24C12.3, T24C12.4, T24C2.3, T24C4.2, T24C4.5,
T24D5.5, T24D5.6, T24E12.10, T24E12.12, T24E12.13, T24E12.2, T24E12.3, T24F1.4, T24G10.2, T24H10.1, T24H10.4, T24H10.5, T24H7.8, T25B2.2, T25B2.3, T25B6.3, T25B6.4, T25B6.5, T25B6.6, T25B9.3, T25B9.4, T25B9.6, T25D1.2, T25D10.1, T25D10.4,
T25E12.14, T25E12.16, T25E4.2, T25F10.3, T25F10.4, T25G12.1, T26A5.2, T26A5.6, T26A8.3, T26C11.3, T26C12.2, T26C12.3, T26C5.3, T26E3.5, T26E3.7, T26E4.2, T26F2.1, T26G10.3, T26G10.8, T26G10.9, T26H10.2, T26H5.4, T26H5.8, T26H8.4, T26H8.5,
T27A1.1, T27A10.6, T27A3.8, T27A8.4, T27C5.12, T27D12.6, T27E4.5, T27E7.3, T27E9.2, T27F6.1, T27F6.10, T27F6.7, T27F7.12, T28A11.16, T28A11.2, T28A11.3, T28A11.4, T28A8.2, T28A8.5, T28B11.1, T28B4.2, T28C12.2, T28C12.5, T28C6.10, T28C6.11,
T28C6.7, T28D6.4, T28D6.5, T28D9.12, T28D9.4, T28F2.1, T28F2.2, T28F3.5, T28F4.1, T28F4.3, T28F4.4, T28H10.1, taap-1, taf-11.2, taf-11.3, taf-2, taf-3, taf-5, taf-7.1, taf-7.2, tag-115, tag-138, tag-151, tag-164, tag-18,
tag-196, tag-229, tag-234, tag-250, tag-266, tag-273, tag-278, tag-293, tag-307, tag-321, tag-322, tag-340, tag-4, tag-52, tag-65, tag-89, tald-1, tank-1, tat-5, tat-6, tatn-1, tax-2, tba-1, tba-5, tba-7,
tba-8, tba-9, tbc-1, tbc-10, tbc-13, tbc-14, tbc-18, tbc-2, tbc-6, tbc-9, tbcb-1, tbcd-1, tbce-1, tbg-1, tbp-1, tbx-11, tbx-31, tbx-32, tbx-34, tbx-35, tbx-39, tbx-7, tbx-8, tbx-9, tcer-1,
tcl-2, tct-1, teg-4, ten-1, tent-5, tep-1, tftc-1, tgn-38, thn-1, thn-3, thoc-2, thoc-3, thum-1, thum-3, tiar-1, tig-3, timm-17B.1, tin-10, tin-13, tin-44, tin-9.1, tir-1, tkr-3, tkt-1, tlf-1,
tlk-1, tlp-1, tmc-1, tmd-2, tmed-1, tmed-10, tmed-4, tmem-107, tmem-120, tmem-135, tmem-138, tmem-184, tmem-189, tmem-218, tmem-24, tns-1, tnsl-1, toca-2, toe-1, tofu-4, tofu-5, tomm-40, tomm-7, top-1, tos-1,
tost-1, tph-1, tpk-1, tpp-2, tpra-1, tps-2, tpst-1, tpxl-1, tra-1, tra-4, tram-1, trap-1, trcs-1, trd-1, tre-3, tre-5, tres-1, trf-2, trh-1, tric-1B.1, tric-1B.2, trim-21, trk-1, trm-61A, trp-2,
trpa-1, trpa-2, trpl-3, trpl-5, trpp-10, trpp-11, trpp-5, trpp-9, trr-1, trx-3, try-11, try-13, try-14, try-16, try-4, try-5, try-7, try-8, tsct-1, tsn-1, tsp-10, tsp-11, tsp-14, tsp-15, tsp-2,
tsp-20, tsp-21, tsp-4, tsp-5, tsp-8, tsp-9, tspo-1, tsr-2, ttb-1, ttbk-2.1, ttbk-4, ttc-1, ttc-17, ttc-4, tth-1, ttll-11, ttll-12, ttll-15, ttll-5, ttr-1, ttr-11, ttr-14, ttr-17, ttr-19, ttr-22,
ttr-30, ttr-32, ttr-33, ttr-35, ttr-36, ttr-37, ttr-38, ttr-4, ttr-40, ttr-43, ttr-44, ttr-49, ttr-5, ttr-50, ttr-51, ttr-52, ttr-54, ttr-55, ttr-58, ttr-59, ttr-7, ttr-8, ttr-9, ttx-1, ttx-3,
ttyh-1, tub-1, tub-2, tufm-2, tut-2, twk-1, twk-10, twk-11, twk-13, twk-14, twk-18, twk-20, twk-22, twk-23, twk-25, twk-28, twk-29, twk-31, twk-32, twk-35, twk-36, twk-39, twk-42, twk-43, twk-44,
twk-48, twk-49, twk-7, twk-8, txdc-15, txt-10, txt-14, txt-18, txt-2, txt-3, txt-5, txt-9, tyr-1, tyr-5, tyr-6, uad-2, uba-1, uba-5, ubc-1, ubc-14, ubc-17, ubc-18, ubc-19, ubc-24, ubc-25,
ubc-6, ubc-8, ubc-9, ubh-1, ubh-3, ubl-5, ubr-1, ubr-5, ubxn-3, ubxn-4, ubxn-5, ucp-4, ucr-1, ucr-2.2, ufd-2, ufl-1, uggt-1, uggt-2, ugt-1, ugt-11, ugt-16, ugt-17, ugt-18, ugt-23, ugt-29,
ugt-32, ugt-34, ugt-35, ugt-36, ugt-38, ugt-43, ugt-45, ugt-46, ugt-48, ugt-50, ugt-52, ugt-53, ugt-54, ugt-56, ugt-58, ugt-60, ugt-64, ugt-65, ugt-66, ugt-7, ule-1, ule-3, ule-4, ulp-2, ulp-3,
ulp-4, ulp-5, unc-1, unc-103, unc-104, unc-105, unc-112, unc-115, unc-122, unc-129, unc-130, unc-14, unc-17, unc-18, unc-2, unc-22, unc-24, unc-3, unc-30, unc-34, unc-36, unc-37, unc-38, unc-39, unc-41,
unc-42, unc-43, unc-44, unc-47, unc-5, unc-50, unc-52, unc-53, unc-55, unc-57, unc-58, unc-6, unc-61, unc-62, unc-63, unc-64, unc-70, unc-73, unc-75, unc-77, unc-8, unc-80, unc-83, unc-86, unc-9,
unc-93, unc-94, unk-1, upb-1, upp-1, urb-1, uri-1, urm-1, uroc-1, use-1, usip-1, usp-33, usp-39, usp-4, usp-5, utp-11, utp-14, uvs-1, vab-10, vab-15, vab-19, vab-2, vab-8, vacl-14, valv-1,
vang-1, vap-1, vap-2, vav-1, VB0393L.2, VC27A7L.1, VC5.2, vem-1, ven-1, vep-1, ver-1, ver-2, vet-6, VF13D12L.3, vglu-2, vha-10, vha-14, vha-15, vha-16, vha-17, vha-7, vha-9, vhl-1, viro-2, vit-1,
vit-4, vit-5, vit-6, vmo-1, vpat-1, vps-13D, vps-15, vps-20, vps-24, vps-25, vps-26, vps-33.2, vps-34, vps-35, vps-39, vps-41, vps-8, vrk-1, vrp-1, vsra-1, vti-1, VW02B12L.2, vwa-8, VY35H6BL.2, W01A8.6,
W01B6.3, W01B6.4, W01C8.5, W01C9.2, W01D2.3, W01D2.6, W02B12.1, W02B12.13, W02B3.3, W02B3.7, W02D7.11, W02D7.12, W02D7.4, W02D7.5, W02D7.6, W02D7.9, W02D9.4, W02F12.8, W02G9.10, W02G9.4, W02H3.1, W02H5.10, W02H5.12, W02H5.16, W02H5.2,
W02H5.8, W02H5.9, W03B1.1, W03B1.3, W03B1.5, W03C9.1, W03C9.2, W03C9.5, W03C9.6, W03D2.6, W03D8.1, W03D8.10, W03D8.5, W03D8.7, W03D8.9, W03F8.4, W03F9.1, W03F9.11, W03G11.2, W03G9.5, W03G9.9, W03H9.1, W04A4.6, W04A8.1, W04A8.4,
W04A8.6, W04B5.2, W04B5.3, W04B5.5, W04C9.4, W04D2.4, W04E12.3, W04E12.5, W04E12.9, W04G3.11, W04G3.13, W04H10.1, W04H10.2, W04H10.5, W05B10.6, W05B2.2, W05E10.2, W05H12.1, W06A7.2, W06A7.4, W06D11.2, W06D11.5, W06F12.2, W06G6.15, W06G6.2,
W06G6.20, W06G6.9, W06H8.4, W07A12.8, W07B8.3, W07B8.4, W07E6.5, W07G4.1, W07G4.5, W07G4.7, W08D2.11, W08E12.5, W08E12.6, W08F4.10, W08F4.3, W08F4.7, W08G11.1, W09B7.1, W09B7.3, W09C2.10, W09C3.1, W09C3.3, W09C3.7, W09C3.8, W09C5.1,
W09C5.12, W09D6.5, W09G12.8, W09G12.9, W09G3.6, W09G3.8, W09H1.4, W10C8.3, W10C8.5, W10C8.6, W10G11.19, W10G11.3, wac-1.1, wago-1, wago-11, wago-2, wago-4, wah-1, wapl-1, wbp-2, wdr-20, wdr-23, wdr-37, wdr-4, wdr-46,
wdr-5.1, wdr-5.2, wdr-54, wdr-83, wee-1.3, wht-3, wht-7, wnk-1, wrk-1, wrt-8, wshc-2, xbx-3, xdh-1, xnp-1, xol-1, xpf-1, Y102A11A.1, Y102A11A.2, Y102A11A.9, Y102A5C.2, Y102A5C.36, Y102A5C.4, Y102A5C.40, Y102E9.5, Y102F5A.1,
Y105C5A.1, Y105C5A.12, Y105C5A.1268, Y105C5A.1270, Y105C5A.1272, Y105C5A.1274, Y105C5A.1285, Y105C5A.17, Y105C5A.26, Y105C5A.9, Y105C5B.11, Y105C5B.17, Y105C5B.19, Y105C5B.23, Y105C5B.3, Y105C5B.5, Y105E8A.1, Y105E8A.2, Y105E8A.21, Y105E8A.24, Y105E8A.29, Y106G6D.1, Y106G6D.2, Y106G6D.8, Y106G6E.1,
Y106G6E.4, Y106G6G.1, Y106G6G.2, Y106G6G.4, Y106G6G.6, Y106G6H.1, Y106G6H.14, Y106G6H.9, Y110A2AL.2, Y110A2AL.4, Y110A2AL.6, Y110A2AL.7, Y110A2AM.1, Y110A7A.7, Y110A7A.9, Y111B2A.1, Y111B2A.2, Y111B2A.27, Y113G7A.12, Y113G7A.14, Y113G7A.16, Y113G7A.22, Y113G7B.12, Y113G7B.15, Y113G7B.28,
Y116A8A.150, Y116A8A.6, Y116A8B.1, Y116A8B.4, Y116A8C.1, Y116A8C.19, Y116A8C.20, Y116A8C.23, Y116A8C.29, Y116A8C.33, Y116A8C.37, Y116A8C.38, Y116A8C.44, Y116A8C.463, Y116A8C.467, Y116F11A.1, Y116F11B.11, Y116F11B.14, Y116F11B.6, Y119C1B.12, Y11D7A.10, Y11D7A.19, Y11D7A.5, Y13C8A.2, Y14H12A.2,
Y16B4A.2, Y17D7B.3, Y17D7C.6, Y17G7B.22, Y17G7B.8, Y17G9A.2, Y17G9A.3, Y17G9A.4, Y18D10A.11, Y18D10A.2, Y18D10A.23, Y18D10A.3, Y18D10A.4, Y18H1A.15, Y18H1A.8, Y19D10A.10, Y19D10A.17, Y19D10A.4, Y19D10A.5, Y1A5A.2, Y20C6A.1, Y20C6A.4, Y22D7AL.11, Y22D7AL.13, Y22D7AL.4,
Y22D7AR.14, Y22D7AR.3, Y22D7AR.7, Y23B4A.1, Y23H5B.12, Y24D9A.5, Y25C1A.13, Y25C1A.7, Y25C1A.8, Y26D4A.13, Y26D4A.17, Y26D4A.21, Y26E6A.3, Y26G10.4, Y26G10.5, Y26G10.6, Y27F2A.8, Y27F2A.9, Y2H9A.4, Y2H9A.6, Y32B12A.5, Y32B12B.8, Y32F6A.5, Y32F6B.1, Y32G9A.10,
Y32G9A.3, Y32G9A.5, Y32G9B.1, Y32H12A.1, Y34B4A.10, Y34B4A.7, Y34F4.3, Y36E3A.2, Y37A1A.2, Y37A1A.3, Y37A1A.4, Y37B11A.3, Y37D8A.2, Y37D8A.26, Y37D8A.3, Y37D8A.4, Y37D8A.5, Y37E11AL.12, Y37E11AL.3, Y37E11AL.9, Y37E11B.2, Y37E11B.5, Y37E11B.9, Y37E3.17, Y37F4.3,
Y37F4.5, Y37H2A.11, Y37H2A.13, Y37H2A.7, Y37H2C.4, Y37H9A.2, Y38C1AA.6, Y38C1AB.3, Y38C1AB.7, Y38C1BA.4, Y38E10A.1, Y38E10A.14, Y38E10A.17, Y38E10A.2, Y38E10A.22, Y38E10A.28, Y38E10A.3, Y38E10A.9, Y38F1A.8, Y38F2AL.6, Y38F2AR.10, Y38F2AR.12, Y38F2AR.3, Y38F2AR.6, Y38H6C.13,
Y38H6C.20, Y38H6C.4, Y38H8A.12, Y38H8A.2, Y39A1A.10, Y39A1A.16, Y39A1A.17, Y39A1A.27, Y39A3A.2, Y39A3A.3, Y39A3A.4, Y39A3B.1, Y39A3B.3, Y39A3B.7, Y39A3CR.5, Y39B6A.1, Y39B6A.25, Y39B6A.27, Y39B6A.29, Y39B6A.32, Y39B6A.42, Y39B6A.7, Y39C12A.9, Y39E4B.11, Y39E4B.6,
Y39F10C.3, Y39G10AL.1, Y39G10AR.15, Y39G8B.1, Y39G8B.10, Y39G8B.7, Y39G8C.2, Y40B10A.5, Y40B10A.9, Y40B10B.1, Y40B1B.7, Y40H4A.2, Y40H7A.10, Y40H7A.11, Y40H7A.3, Y40H7A.4, Y41C4A.17, Y41C4A.18, Y41C4A.21, Y41C4A.7, Y41C4A.8, Y41C4A.9, Y41D4A.6, Y41D4B.6, Y41E3.18,
Y41E3.19, Y41E3.6, Y42G9A.2, Y42H9AR.5, Y42H9B.3, Y43B11AL.1, Y43C5A.4, Y43C5B.2, Y43C5B.3, Y43D4A.3, Y43D4A.4, Y43D4A.6, Y43E12A.2, Y43F8B.10, Y43F8B.15, Y43F8B.17, Y43F8B.19, Y43F8B.2, Y43F8B.23, Y43F8B.24, Y43F8B.25, Y43F8B.28, Y43F8B.29, Y43F8B.3, Y43F8C.11,
Y43F8C.7, Y44A6B.3, Y44A6C.1, Y44A6C.2, Y44A6D.1, Y44A6D.6, Y45F10A.7, Y45F10B.13, Y45F10B.3, Y45F10B.59, Y45F10C.2, Y45F10C.4, Y45F10D.14, Y45F10D.15, Y45F10D.16, Y45F10D.6, Y45F3A.9, Y45G12B.2, Y45G12C.3, Y45G5AL.1, Y45G5AM.5, Y45G5AM.6, Y45G5AM.7, Y46C8AL.11, Y46D2A.1,
Y46D2A.2, Y46D2A.3, Y46E12A.3, Y46E12BR.1, Y46G5A.14, Y46G5A.18, Y46G5A.28, Y46G5A.34, Y46G5A.8, Y46H3C.7, Y46H3D.1, Y47A7.2, Y47D3A.13, Y47D3A.14, Y47D3A.20, Y47D3A.32, Y47D3A.34, Y47D7A.11, Y47D7A.15, Y47D9A.1, Y47D9A.4, Y47D9A.5, Y47G6A.13, Y47G6A.19, Y47G6A.21,
Y47G6A.7, Y47G7B.2, Y47H10A.2, Y47H10A.3, Y47H10A.4, Y47H10A.5, Y47H9B.2, Y47H9C.1, Y47H9C.15, Y48A5A.3, Y48B6A.10, Y48B6A.13, Y48C3A.20, Y48D7A.1, Y48E1B.3, Y48E1C.1, Y48E1C.2, Y48G10A.2, Y48G1A.2, Y48G1BL.5, Y48G1BL.6, Y48G1BM.7, Y48G1BM.9, Y48G1BR.1, Y48G1C.11,
Y48G1C.13, Y48G1C.6, Y48G8AL.12, Y48G8AL.13, Y48G8AL.16, Y48G8AR.2, Y49A10A.2, Y49E10.10, Y49E10.16, Y49E10.27, Y49F6B.12, Y49F6B.14, Y49F6B.6, Y49F6C.8, Y49G5A.1, Y4C6A.3, Y4C6B.4, Y4C6B.7, Y50D4A.1, Y50D4B.1, Y50D4B.6, Y50D4B.7, Y50D4C.2, Y50D7A.10, Y50E8A.11,
Y50E8A.12, Y50E8A.5, Y50F7A.2, Y51A2A.16, Y51A2B.4, Y51A2B.5, Y51A2B.6, Y51A2B.9, Y51A2D.13, Y51A2D.21, Y51A2D.8, Y51B9A.14, Y51B9A.9, Y51H4A.16, Y51H4A.21, Y51H4A.22, Y51H4A.23, Y51H4A.936, Y51H4A.937, Y51H7BR.4, Y51H7BR.8, Y51H7C.1, Y51H7C.12, Y51H7C.13, Y51H7C.15,
Y51H7C.8, Y52B11A.12, Y52B11A.4, Y52E8A.1, Y53C10A.6, Y53C12A.11, Y53C12A.3, Y53C12A.7, Y53C12A.8, Y53C12B.1, Y53C12B.7, Y53F4A.2, Y53F4B.11, Y53F4B.14, Y53F4B.18, Y53F4B.20, Y53F4B.23, Y53F4B.27, Y53F4B.39, Y53F4B.43, Y53F4B.5, Y53F4B.51, Y53F4B.9, Y53G8AL.3, Y53G8AM.4,
Y53G8AM.7, Y53G8AR.5, Y53G8AR.6, Y53G8AR.8, Y53G8B.2, Y53H1B.2, Y54E10A.11, Y54E10A.13, Y54E10BL.3, Y54E2A.4, Y54E2A.7, Y54E2A.9, Y54E5A.8, Y54F10AM.11, Y54F10BM.13, Y54F10BM.20, Y54F10BM.6, Y54F10BM.9, Y54G2A.26, Y54G2A.28, Y54G2A.32, Y54G2A.41, Y54G2A.42, Y54G2A.44, Y54G2A.45,
Y54G2A.50, Y54G2A.52, Y54G9A.5, Y55B1AR.3, Y55B1AR.4, Y55D5A.1, Y55F3AM.5, Y55F3BR.1, Y55F3BR.2, Y55F3C.13, Y56A3A.33, Y56A3A.6, Y57A10A.27, Y57A10A.29, Y57A10A.31, Y57A10A.8, Y57A10B.2, Y57A10C.1, Y57A10C.11, Y57A10C.8, Y57E12AR.1, Y57E12B.10, Y57G11A.4, Y57G11B.2, Y57G11B.5,
Y57G11C.1130, Y57G11C.1142, Y57G11C.1143, Y57G11C.1144, Y57G11C.18, Y57G11C.20, Y57G11C.23, Y57G11C.3, Y57G11C.30, Y57G11C.43, Y57G11C.5, Y57G11C.51, Y57G7A.1, Y57G7A.2, Y57G7A.8, Y58A7A.2, Y59A8B.19, Y59A8B.8, Y59C2A.1, Y59C2A.2, Y59E1B.2, Y59E9AL.4, Y59E9AR.1, Y59H11AM.1, Y59H11AM.4,
Y5F2A.4, Y5H2B.3, Y60A3A.21, Y60A3A.25, Y60A3A.8, Y60A9A.1, Y60C6A.1, Y61A9LA.12, Y61A9LA.7, Y62E10A.19, Y62E10A.20, Y62H9A.1, Y62H9A.10, Y62H9A.2, Y62H9A.8, Y62H9A.9, Y64G10A.10, Y64G10A.2, Y64G10A.7, Y64H9A.2, Y65A5A.24, Y65B4A.4, Y65B4BL.4, Y65B4BL.6, Y66D12A.11,
Y66D12A.13, Y66D12A.16, Y66D12A.3, Y66H1A.5, Y67A6A.1, Y67D8B.3, Y67D8C.1, Y67D8C.2, Y67H2A.2, Y69A2AL.2, Y69A2AR.12, Y69A2AR.23, Y69A2AR.27, Y69E1A.1, Y69E1A.3, Y69E1A.5, Y69E1A.8, Y69F12A.1, Y69H2.7, Y69H2.9, Y6B3B.1, Y6B3B.3, Y6D1A.1, Y6E2A.10, Y6E2A.4,
Y6G8.14, Y6G8.15, Y6G8.16, Y6G8.2, Y6G8.6, Y70C5A.3, Y70C5A.4, Y70C5B.2, Y71A12B.12, Y71A12B.15, Y71A12B.23, Y71A12B.24, Y71A12B.25, Y71A12B.3, Y71A12C.2, Y71F9AL.11, Y71F9AL.2, Y71F9AL.6, Y71F9AL.9, Y71F9B.14, Y71F9B.15, Y71F9B.2, Y71F9B.6, Y71G10AR.4, Y71G12A.4,
Y71G12B.10, Y71G12B.17, Y71G12B.23, Y71G12B.28, Y71G12B.30, Y71G12B.35, Y71G12B.5, Y71H2AM.11, Y71H2AM.12, Y71H2AM.25, Y71H2AM.6, Y71H2AR.2, Y71H2B.2, Y72A10A.1, Y73B3A.11, Y73B3A.16, Y73B3A.18, Y73B3A.21, Y73B3A.4, Y73B3A.7, Y73B6A.1, Y73B6BL.12, Y73B6BL.14, Y73B6BL.31, Y73C8B.5,
Y73C8C.12, Y73C8C.3, Y73C8C.4, Y73C8C.8, Y73E7A.5, Y73E7A.6, Y73E7A.8, Y73F4A.1, Y73F4A.3, Y73F8A.1159, Y73F8A.12, Y73F8A.14, Y73F8A.15, Y73F8A.20, Y73F8A.22, Y73F8A.33, Y73F8A.36, Y74C10AL.2, Y75B12A.2, Y75B12B.3, Y75B12B.8, Y75B7B.2, Y75B8A.13, Y75B8A.18, Y75B8A.19,
Y75B8A.28, Y75B8A.34, Y76B12C.3, Y77E11A.12, Y79H2A.12, Y79H2A.2, Y79H2A.3, Y7A5A.2, Y80D3A.16, Y80D3A.8, Y80D4G.1, Y82E9BL.1, Y82E9BL.18, Y82E9BL.3, Y82E9BR.1, Y82E9BR.17, Y82E9BR.18, Y82E9BR.19, Y82E9BR.20, Y82E9BR.22, Y82E9BR.5, Y82E9BR.6, Y82E9BR.9, Y87G2A.19, Y87G2A.2,
Y87G2A.25, Y8A9A.3, Y92H12BR.2, Y94A7B.11, Y94H6A.2, Y95B8A.4, Y95D11A.3, Y97E10AL.1, Y97E10AR.1, Y97E10AR.3, Y97E10AR.8, Y9C2UA.2, Y9C9A.13, Y9C9A.16, Y9C9A.17, Y9D1A.1, yif-1, yju-2, ykt-6, yop-1, ythc-2, zag-1, ZC116.1, ZC13.1, ZC13.10,
ZC132.3, ZC132.8, ZC132.9, ZC15.1, ZC15.5, ZC155.2, ZC155.4, ZC178.2, ZC190.2, ZC190.5, ZC190.6, ZC190.7, ZC196.2, ZC196.5, ZC196.8, ZC196.9, ZC204.12, ZC204.14, ZC204.17, ZC21.6, ZC21.9, ZC239.17, ZC247.2, ZC250.4, ZC262.1,
ZC262.2, ZC262.5, ZC266.1, ZC308.4, ZC317.1, ZC334.13, ZC334.7, ZC373.2, ZC373.3, ZC395.5, ZC404.15, ZC404.16, ZC412.10, ZC412.3, ZC412.8, ZC412.9, ZC434.4, ZC434.8, ZC443.1, ZC443.2, ZC443.3, ZC443.4, ZC449.4, ZC449.7, ZC455.1,
ZC477.4, ZC487.2, ZC487.3, ZC504.1, ZC513.14, ZC513.2, ZC53.1, ZC53.2, ZC581.2, ZC581.3, ZC581.7, ZC581.9, ZC8.6, ZC84.1, ZC84.6, ZC84.7, zfp-2, zfr-1, zfyv-19, zgpa-1, zhit-2, zhp-1, zhp-2, zhp-3, zif-1,
zig-10, zig-11, zig-12, zig-13, zig-4, zig-5, zig-6, zig-7, zig-8, zim-2, zip-10, zip-12, zip-2, zip-3, zip-5, zip-6, zip-8, zipt-11, zipt-13, zipt-17, zipt-2.1, zipt-2.3, zipt-3, zipt-7.2, zipt-9,
ZK1010.5, ZK1010.6, ZK1010.8, ZK1025.2, ZK1025.3, ZK1025.8, ZK105.11, ZK1053.1, ZK1053.3, ZK1053.6, ZK1058.3, ZK1058.9, ZK1067.4, ZK1086.2, ZK1098.2, ZK1098.9, ZK112.4, ZK1128.3, ZK1128.7, ZK1225.1, ZK1236.1, ZK1236.5, ZK1240.11, ZK1240.2, ZK1240.3,
ZK1240.5, ZK1240.6, ZK1240.9, ZK1248.19, ZK1251.3, ZK1290.1, ZK1290.10, ZK1290.11, ZK1290.5, ZK1307.1, ZK1307.2, ZK1307.7, ZK1307.8, ZK1307.9, ZK131.11, ZK1320.13, ZK1320.3, ZK1320.5, ZK1320.7, ZK1320.9, ZK1321.4, ZK154.4, ZK154.6, ZK177.1, ZK177.3,
ZK180.5, ZK180.8, ZK218.3, ZK218.4, ZK218.5, ZK228.10, ZK228.13, ZK262.20, ZK285.2, ZK287.1, ZK328.6, ZK353.10, ZK353.2, ZK354.8, ZK354.9, ZK355.8, ZK380.2, ZK380.4, ZK380.5, ZK381.58, ZK402.5, ZK418.10, ZK418.11, ZK418.13, ZK418.2,
ZK418.5, ZK418.7, ZK430.5, ZK470.14, ZK470.2, ZK470.4, ZK470.6, ZK507.1, ZK507.3, ZK512.11, ZK512.2, ZK512.7, ZK512.8, ZK524.4, ZK546.19, ZK546.4, ZK546.5, ZK546.7, ZK593.2, ZK593.9, ZK6.8, ZK616.61, ZK622.1, ZK622.5, ZK632.10,
ZK632.11, ZK632.2, ZK632.4, ZK637.12, ZK637.15, ZK643.2, ZK643.5, ZK652.8, ZK662.5, ZK666.1, ZK666.2, ZK669.2, ZK669.5, ZK673.11, ZK673.4, ZK673.6, ZK678.3, ZK686.1, ZK686.6, ZK688.12, ZK688.7, ZK688.9, ZK697.14, ZK697.3, ZK697.8,
ZK721.3, ZK721.4, ZK742.6, ZK792.4, ZK792.7, ZK809.5, ZK809.8, ZK813.2, ZK813.6, ZK813.7, ZK816.3, ZK822.1, ZK822.10, ZK829.1, ZK829.7, ZK84.2, ZK849.1, ZK856.11, ZK858.6, ZK863.1, ZK892.4, ZK897.10, ZK899.1, ZK899.2, ZK899.3,
ZK899.5, ZK899.6, ZK909.7, ZK930.6, ZK930.7, ZK945.8, ZK970.8, ZK973.4, ZK973.9, ZK994.6, zmp-3, znf-474, znf-593, ztf-11, ztf-13, ztf-14, ztf-15, ztf-16, ztf-22, ztf-23, ztf-26, ztf-28, zwl-1, zyg-1, zyg-11
